metaphyseal irregularity
Homo sapiens, Harmonizome dataset HPO Gene-Disease Associations

Irregularity of the normally smooth surface of the metaphyses. (Human Phenotype Ontology, HP_0003025)

Link: http://compbio.charite.de/hpoweb/showterm?id=HP:0003025
Set type: phenotype
Association: gene-phenotype associations by mapping disease genes to disease phenotypes
Measurement: association by data aggregation

Genes (19):
KIF22 SLC17A5 RMRP TRPV4 VDR SLC34A3 ACP5 CASR CYP2R1 MMP9 ARSB PHEX COMP MATN3 SLC35D1 DYM CLCN5 COL2A1 CYP27B1
